NCOA1 (nuclear receptor coactivator 1)
Homo sapiens, ChEA3 tissue library, skin

Content: genes co-expressed with the factor in samples of this tissue

Co-expressed genes (300):
PIK3R1 TET2 MYCBP2 PLXDC2 KAT6A ANKRD12 UTRN BAZ2B SYNE2 VAV3 DSC1 DICER1 FOXN3 LNPEP GAB1 EXPH5 ANKHD1 ITPR2 TAOK1 WDFY3 ATXN7 BRAF MRTFB ARHGEF12 VPS13D
NFAT5 RALGAPA1 CLIP1 MED13L PARM1 ARHGAP32 MEF2A CDON REL ZC3H6 UBN2 WNK1 MACF1 DSC3 RALGAPA2 RAPGEF5 WDR26 MBNL3 PNRC1 NTRK2 ASH1L DSG1 AKAP13 PALMD RP11-263C24.3
SMARCA2 PPM1L NIPBL TIAM1 EMP2 BLTP1 XRN1 CEP350 RP11-206L10.17 SESN3 PIK3C2G ATG2B SEPTIN14P17 ABCA12 PRDM2 MFSD6 KDM7A PLD1 C1orf21 SOS1 ATP11B BPTF RORA KMT2C TNRC6B
ATP13A4 RP11-178D12.2 KIAA1217 ITSN2 MED13 CACNB4 MPEG1 TTC39B CTD-2230M5.3 NCOA2 CTD-2319I12.3 GAREM1 TSHZ2 RELCH IDE SETBP1 SPEN CRYBG3 BRD10 PPP1R12B KDM3A SMG1 EP300 NFATC3 OR10A2
ECM2 POF1B CH17-39B16.2 TMEM273 CTNND1 MAP3K2 LPP RP11-342L8.2 ABLIM1 HLF GATAD2B NOTCH2NLA PTGER3 HERC1 ANKRD17 LDLRAD4 CNOT6L NCOA3 DSP NPIPB4 CTBP2P8 CCSER2 NEBL ELK4 ARHGEF6
NPHP3 CCDC186 TRIM33 UBR3 CASP14 ACP3 PLEKHG1 MEGF9 PER3 DDI2 ZNF292 PRRC2C ARID1B PGBD2 MNDA HIPK3 JMY PRKCH ATAD2B SYNE1 SDR42E1 RC3H1 NFIB AC121251.1 SACK1B
PLEKHM3 USF3 ZNF280D NBPF19 SVIL SELENOP HECTD1 AFF1 ZBTB7C CD36 PDZD2 TCP11L2 MPV17L CTD-2623N2.3 GOLGB1 ZNF117 ATF7IP ZBTB20 NCOR1 AIG1P1 CCDC3 KLF3 AIF1 DOCK9 SMG1P1
HOOK3 ENTPD1 PIK3C2B FRY SLC16A10 KIF13B RASGRP1 BRWD1 ANK3 AC005588.2 VPS13A CREG1 CFLAR CDK13 CTC-250P20.2 DAAM1 ELF1 IGSF10 FLG2 ARAP2 CSF1R KLF8 RNF152 KMT2A MON2
CARINH OR10A4 EFCAB14 FHIP1A DDX17 DENND4C ZNF652 TRPS1 RP11-155N3.4 TMEM131 GRHL1 DOP1A PPP1R13B GAPDHP49 CENPC MAST4 TNFSF10 MYO9A SSH2 CLEC7A CXCL14 TET3 MUC15 PLA2R1 PREX2
EXOC6B PCF11 PPP2R3A PRSS48 BTK WDR7 ALDH2 ZNF91 PCM1 ITPR1 WWP1 LRBA JAML CSNK2A2 RP11-274B21.1 BCL2 PTPRB STRN LY75 MAP3K1 LRRC37A2 EIF4EBP2 AKAP9 RBM33 CREBBP
CD74 FGL2 NIPAL2 GIMAP4 JAK2 GIMAP7 AC008280.1 AGO4 DIP2B PTPN3 LIPN YES1P1 GNRH1 P2RY13 NHSL2 KANSL1 GOLGA4 NFIA RP11-1070B7.3 CPEB4 PIK3CG CAMK1D RNASE6 MS4A6A ARG1
CD163 ITGA9 OR7E12P PTPN13 SPG11 ITIH2 AC069063.1 NCBP3 CAST SASH1 PHYKPL PPARGC1B GTF2I HIVEP3 HLA-DQB2 ADGRL3 ABI3BP ABCA9 CCSER1 RASSF5 FGFR2 FLG MPP7 CDR1 RAPH1
